Disease: vestibular disease
Species: Mus musculus
Database: Alliance of Genome Resources disease annotations
Description: An inner ear disease that is located in the vestibular system.
Identifier: DOID:3426
Synonyms: vertigo, vestibular disorder; vestibular diseases
Parent terms: is a inner ear disease
Child terms with annotated genes: enlarged vestibular aqueduct (4); Kabuki syndrome (2); Bilateral Vestibulopathy (1); Vertigo (22)
Evidence codes: TAS traceable author statement

Associated genes (1):
- Kcna10 (potassium voltage-gated channel, shaker-related subfamily, member 10): implicated, TAS (Kcna10<tm1Lex>) PMID:23528307

Further genes annotated to more specific terms (29):
Aqp4, Atp6v1b1, Foxi1, H2-D1, H2-Eb1, H2-Eb2, H2-K1, H2-L, H2-M10.1, H2-M10.2, H2-M10.4, H2-M2, H2-M3, H2-Q1, H2-Q10, H2-Q2, H2-Q4, H2-Q6, H2-Q7, H2-Q8, H2-T23, Hspa1a, Kcnj10, Kdm6a, Kmt2d,
Mthfr, Ptpn22, Rfc1, Slc26a4
